Limited pronation/supination of forearm
Homo sapiens, DisGeNET, all sources

UMLS: C1861331
Class: Finding

Score 0.1 to 0.3 (7):
MECOM HOXA11 MASP1 COLEC10 SELENON COLEC11 IFITM5
